Organism: Homo sapiens
Source: DisGeNET, all sources
Class: Disease or Syndrome

Score 0.3 or more (17):
HLA-DQB1, HCRT, HLA-DRB1, MOG, HCRTR2, P2RY11, CTSH, ZNF365, CPT1B, CHKB, TRA, TNFSF4, EIF3G, PENK, TAC1, TRH, SOCS2

Score 0.1 to 0.3 (207):
HLA-DQA1, DNMT1, PPAN, PPAN-P2RY11, CHKB-CPT1B, HLA-DQA2, NOTCH4, MAP3K7, NRXN1, ASIC2, AGTR1, ASTN1, ATP2B2, BCR, BLMH, SERPING1, CDK8, CENPC, CTNNA2, CTNND2, DHODH, DNAH8, DPP6, DPYD, EDNRA,
EPHB1, FGF10, GPC5, FHIT, FOLR1, FXN, GABRG3, GNAO1, GRID1, GRM5, GRM8, HLA-DOB, HLA-DQB2, HLA-DRA, HLA-DRB9, HLA-F, ITGA3, MCC, NFRKB, PDE4B, SERPINB5, PPARA, PRCP, PSMA5, PSMB9,
RIT2, RYR2, SFRP1, SLC18A2, STIM1, TAP1, TAP2, TF, TIAM1, TJP1, COL14A1, VAV1, VAV2, VDR, DAP3, EPM2A, SLC14A2, H2AC6, CILP, BARX2, DCHS1, NOL4, RNGTT, KALRN, MAGI1,
DLGAP2, DLGAP1, NDST3, AKAP6, ATG5, MICAL2, HDAC9, JAKMIP2, ELMO1, RAD50, FRY, CACNG2, TSBP1, NPFFR2, TCERG1, POLI, KLF12, MRAS, DENND3, ATF6, PALLD, SWAP70, TMEM131L, MTUS2, SRGAP2,
DDAH1, KCNE4, TANC2, AK5, PDE7B, BBS9, RBMS3, REM1, NXPH1, NOX4, PHF20, DYNC2LI1, RBFOX1, CDKAL1, OXR1, BTNL2, MMP26, JPH1, FSTL5, CA10, LYRM4, ADAMTSL3, TENM2, LRRC7, WDR48,
DPP10, LRRN1, VAT1L, LRRC4C, ANO3, SLC28A3, TMEM108, NUP37, MRPL24, GALNT14, ZYG11B, COLGALT1, TBL1XR1, ZNF385D, FHOD3, CCDC68, CYB5B, ITCH, ACSS1, PYROXD2, SERAC1, ERI1, ALKBH8, SNX29, SHKBP1,
FOXP2, PIK3IP1, TRIM9, CSMD3, TMEM132B, C8orf34, ANTXR2, PIK3AP1, AGBL1, HSD3BP4, RBM45, EGFLAM, HINT3, UBXN2B, UNC5D, FAUP1, SUN5, FRMPD2, PLB1, LINC00691, NKAIN2, LINC00964, MDGA2, TOGARAM2, GLIS3,
CEP112, ZEB1-AS1, FAM171A1, NT5DC1, SDK1, LINC01619, HS6ST3, SUMF1, IQCM, HLA-F-AS1, NKAIN3, FREM2, RPS10P7, CATSPER4, SHC4, LINC00687, DCDC2C, MAPT-AS1, LINC03041, LINC00861, ATP5MC1P6, HOXD-AS2, SPRY4-AS1, LINC01847, LINC01687,
LINC01182, TSBP1-AS1, LINC01500, LINC02336, LINC01839, LINC02511, LINC02248

Score below 0.1, mostly text-mined (84):
- TNF (tumor necrosis factor)
- COMT (catechol-O-methyltransferase)
- HLA-DRB5 (major histocompatibility complex, class II, DR beta 5)
- HRH3 (histamine receptor H3)
- CCR3 (C-C motif chemokine receptor 3)
- ATXN3 (ataxin 3)
- P2RX1 (purinergic receptor P2X 1)
- P2RX3 (purinergic receptor P2X 3)
- P2RX4 (purinergic receptor P2X 4)
- P2RX5 (purinergic receptor P2X 5)
- P2RX7 (purinergic receptor P2X 7)
- P2RY1 (purinergic receptor P2Y1)
- P2RY2 (purinergic receptor P2Y2)
- TNFRSF1B (TNF receptor superfamily member 1B)
- P2RX6 (purinergic receptor P2X 6)
- P2RX2 (purinergic receptor P2X 2)
- TRIB2 (tribbles pseudokinase 2)
- P2RX5-TAX1BP3 (P2RX5-TAX1BP3 readthrough (NMD candidate))
- HCRTR1 (hypocretin receptor 1)
- HLA-A (major histocompatibility complex, class I, A)
- HLA-DPB1 (major histocompatibility complex, class II, DP beta 1)
- LEP (leptin)
- MX2 (MX dynamin like GTPase 2)
- NFATC2 (nuclear factor of activated T cells 2)
- PSG5 (pregnancy specific beta-1-glycoprotein 5)
- TAAR1 (trace amine associated receptor 1)
- PICSAR (P38 inhibited cutaneous squamous cell carcinoma associated lincRNA)
- CD40LG (CD40 ligand)
- CCR1 (C-C motif chemokine receptor 1)
- CRP (C-reactive protein)
- CSF3 (colony stimulating factor 3)
- GAD2 (glutamate decarboxylase 2)
- GCG (glucagon)
- GDNF (glial cell derived neurotrophic factor)
- GH1 (growth hormone 1)
- GHRH (growth hormone releasing hormone)
- GLP1R (glucagon like peptide 1 receptor)
- HDC (histidine decarboxylase)
- HLA-DRB4 (major histocompatibility complex, class II, DR beta 4)
- HTR2A (5-hydroxytryptamine receptor 2A)
- IFN1@ (interferon, type 1, cluster)
- IFNA1 (interferon alpha 1)
- IFNA2 (interferon alpha 2)
- IFNA13 (interferon alpha 13)
- IFNA17 (interferon alpha 17)
- IFNG (interferon gamma)
- CXCL8 (C-X-C motif chemokine ligand 8)
- MAOA (monoamine oxidase A)
- CIITA (class II major histocompatibility complex transactivator)
- MTR (5-methyltetrahydrofolate-homocysteine methyltransferase)
- PRKN (parkin RBR E3 ubiquitin protein ligase)
- PDYN (prodynorphin)
- POLE (DNA polymerase epsilon, catalytic subunit)
- PTPRD (protein tyrosine phosphatase receptor type D)
- RANGAP1 (Ran GTPase activating protein 1)
- SLC6A2 (solute carrier family 6 member 2)
- SLC6A3 (solute carrier family 6 member 3)
- TNFRSF1A (TNF receptor superfamily member 1A)
- CLOCK (clock circadian regulator)
- ABCG1 (ATP binding cassette subfamily G member 1)
- CCS (copper chaperone for superoxide dismutase)
- ABCC9 (ATP binding cassette subfamily C member 9)
- SMUG1 (single-strand-selective monofunctional uracil-DNA glycosylase 1)
- FGF21 (fibroblast growth factor 21)
- SLC17A5 (solute carrier family 17 member 5)
- TRAV29DV5 (T cell receptor alpha variable 29/delta variable 5)
- TRAJ60 (T cell receptor alpha joining 60 (pseudogene))
- TRAC (T cell receptor alpha constant)
- SALL4 (spalt like transcription factor 4)
- EHMT1 (euchromatic histone lysine methyltransferase 1)
- NAA50 (N-alpha-acetyltransferase 50, NatE catalytic subunit)
- FAM3D (FAM3 metabolism regulating signaling molecule D)
- CD200R1 (CD200 receptor 1)
- FBXO15 (F-box protein 15)
- QRFP (pyroglutamylated RFamide peptide)
- SKOR1 (SKI family transcriptional corepressor 1)
- MIR130A (microRNA 130a)
- MIR30C1 (microRNA 30c-1)
- MIR30C2 (microRNA 30c-2)
- MIR320A (microRNA 320a)
- LINC00163 (long independently transcribed non-coding RNA 163)
- ZGLP1 (zinc finger GATA like protein 1)
- MIR4455 (microRNA 4455)
- GDNF-AS1 (GDNF antisense RNA 1)

Disease: Narcolepsy
UMLS: C0027404
